epithelial cell differentiation involved in salivary gland development
Mus musculus, Gene Ontology annotations

The process in which a relatively unspecialized cell acquire specialized structural and/or functional features of an epithelial cell of the salivary gland.

Identifier: GO:0060690
Parent terms: is a epithelial cell differentiation; is a cell differentiation involved in salivary gland development
Child terms with annotated genes: epithelial cell maturation involved in salivary gland development (1)
Aspect: biological process
Evidence codes: IMP mutant phenotype

Genes annotated directly (1):
- Ctnnd1 (catenin delta 1): acts upstream of or within, IMP PMID:16399075

Further genes annotated to more specific terms (1):
Xbp1
